Organism: Nakaseomyces glabratus CBS 138
Source: Gene Ontology annotations
Aspect: cellular component
Evidence codes: IEA electronic annotation

Genes annotated directly (2):
- CAGL0E06226g: part of, IEA
- CAGL0G01430g: part of, IEA

GO term: NVT complex
A protein complex that is capable of contributing to protein localization by the NVT pathway. In fission yeast, the Nvt complex consists of Ape2, Lap2 and Nbr1.
Identifier: GO:0061957
Parent terms: is a protein-containing complex
